PC(18:2(9Z,12Z)/20:4(8Z,11Z,14Z,17Z))
Homo sapiens, Harmonizome dataset HMDB Metabolites of Enzymes

Link: http://www.hmdb.ca/metabolites/HMDB08148
Set type: metabolite
Association: protein-metabolite associations by manual literature curation
Measurement: association by literature curation

Genes (77):
- ABCB4 (ATP binding cassette subfamily B member 4)
- APOA5 (apolipoprotein A5)
- ARFGAP1 (ARF GTPase activating protein 1)
- ATP10A (ATPase phospholipid transporting 10A (putative))
- ATP10B (ATPase phospholipid transporting 10B (putative))
- ATP10D (ATPase phospholipid transporting 10D (putative))
- ATP11A (ATPase phospholipid transporting 11A)
- ATP11B (ATPase phospholipid transporting 11B (putative))
- ATP11C (ATPase phospholipid transporting 11C (ATP11C blood group))
- ATP8A1 (ATPase phospholipid transporting 8A1)
- ATP8A2 (ATPase phospholipid transporting 8A2)
- ATP8B1 (ATPase phospholipid transporting 8B1)
- ATP8B2 (ATPase phospholipid transporting 8B2)
- ATP8B3 (ATPase phospholipid transporting 8B3)
- ATP8B4 (ATPase phospholipid transporting 8B4 (putative))
- ATP9A (ATPase phospholipid transporting 9A)
- BDH1 (3-hydroxybutyrate dehydrogenase 1)
- CEPT1 (choline/ethanolamine phosphotransferase 1)
- CHKA (choline kinase alpha)
- CHPT1 (choline phosphotransferase 1)
- CLC (Charcot-Leyden crystal galectin)
- LCAT (lecithin-cholesterol acyltransferase)
- LPCAT1 (lysophosphatidylcholine acyltransferase 1)
- LPCAT2 (lysophosphatidylcholine acyltransferase 2)
- LPCAT3 (lysophosphatidylcholine acyltransferase 3)
- LRAT (lecithin retinol acyltransferase)
- LYPLA1 (lysophospholipase 1)
- LYPLA2 (lysophospholipase 2)
- MOGAT2 (monoacylglycerol O-acyltransferase 2)
- PCTP (phosphatidylcholine transfer protein)
- PCYT1A (phosphate cytidylyltransferase 1A, choline)
- PCYT1B (phosphate cytidylyltransferase 1B, choline)
- PEBP1 (phosphatidylethanolamine binding protein 1)
- PEBP4 (phosphatidylethanolamine binding protein 4)
- PEMT (phosphatidylethanolamine N-methyltransferase)
- PITPNA (phosphatidylinositol transfer protein alpha)
- PITPNB (phosphatidylinositol transfer protein beta)
- PITPNM1 (phosphatidylinositol transfer protein membrane associated 1)
- PITPNM2 (phosphatidylinositol transfer protein membrane associated 2)
- PITPNM3 (PITPNM family member 3)
- PLA2G10 (phospholipase A2 group X)
- PLA2G12A (phospholipase A2 group XIIA)
- PLA2G12B (phospholipase A2 group XIIB)
- PLA2G15 (phospholipase A2 group XV)
- PLA2G1B (phospholipase A2 group IB)
- PLA2G2A (phospholipase A2 group IIA)
- PLA2G2C (phospholipase A2 group IIC)
- PLA2G2D (phospholipase A2 group IID)
- PLA2G2E (phospholipase A2 group IIE)
- PLA2G2F (phospholipase A2 group IIF)
- PLA2G3 (phospholipase A2 group III)
- PLA2G4A (phospholipase A2 group IVA)
- PLA2G4B (phospholipase A2 group IVB)
- PLA2G4C (phospholipase A2 group IVC)
- PLA2G4D (phospholipase A2 group IVD)
- PLA2G4E (phospholipase A2 group IVE)
- PLA2G4F (phospholipase A2 group IVF)
- PLA2G5 (phospholipase A2 group V)
- PLA2G6 (phospholipase A2 group VI)
- PLB1 (phospholipase B1)
- PLCD3 (phospholipase C delta 3)
- PLD1 (phospholipase D1)
- PLD2 (phospholipase D2)
- PLD3 (phospholipase D family member 3)
- PLD4 (phospholipase D family member 4)
- PLD6 (phospholipase D family member 6)
- PLSCR1 (phospholipid scramblase 1)
- PLSCR2 (phospholipid scramblase 2)
- PLSCR3 (phospholipid scramblase 3)
- PLSCR4 (phospholipid scramblase 4)
- PLSCR5 (phospholipid scramblase family member 5)
- PLTP (phospholipid transfer protein)
- PNPLA6 (patatin like domain 6, lysophospholipase)
- PTDSS1 (phosphatidylserine synthase 1)
- SCGB1A1 (secretoglobin family 1A member 1)
- SGMS1 (sphingomyelin synthase 1)
- SGMS2 (sphingomyelin synthase 2)
